Set: PMC5677954-41536 2017 9 MOESM2 ESM.csv--LTF LTF
Species: Homo sapiens
Database: Enrichr library Rummagene transcription factors
Study: PMC5677954
Set type: gene sets mined from supplementary tables of open-access papers
Resource: https://rummagene.com/

Genes (41):
LUM MAP2K1 MAP2K3 MAP2K6 MAP3K1 MAP3K5 MAP3K7 MAPK1 MAPK14 MAPK3 MAPK8 MAPK9 MCF2 MDM2 MDM4 MED1 MEN1 MET MIF MMP2 MMP9 MSTN MSX2 MYBL2 MYCN
MYOD1 NAB1 NAB2 NDRG1 NF2 NFKB1 NFKBIA NFYA NGF NGFR NOG NOS3 NOTCH1 NOX4 NPM1 NR3C1
